GO term: membrane coat
Species: Caenorhabditis elegans
Database: Gene Ontology annotations
Description: Any of several different proteinaceous coats that can associate with membranes. Membrane coats include those formed by clathrin plus an adaptor complex, the COPI and COPII complexes, and possibly others. They are found associated with membranes on many vesicles as well as other membrane features such as pits and perhaps tubules.
Identifier: GO:0030117
Parent terms: is a membrane protein complex; part of cytoplasm; part of coated membrane
Child terms with annotated genes: clathrin coat (18); AP-type membrane coat adaptor complex (16); vesicle coat (30)
Aspect: cellular component
Evidence codes: IEA electronic annotation

Genes annotated directly: part of, IEA (14):
apa-2, apb-1, apb-3, apd-3, apg-1, aps-1, aps-2, aps-3, copa-1, copb-1, copb-2, copg-1, copz-1, E03H4.8

Further genes annotated to more specific terms (22):
dpy-23, sec-24.1, ncap-1, Y41C4A.32, sec-31, npp-20, sar-1, fcho-1, apm-3, apm-1, unc-17, sec-23, cope-1, copd-1, chc-1, unc-101, unc-41, sec-24.2, Y45G5AM.9, epn-1, rsd-3, clic-1
